Organism: Homo sapiens
Source: Harmonizome dataset InterPro Predicted Protein Domain Annotations
Set type: protein domain
Association: protein-protein domain associations by sequence similarity to domain signatures
Measurement: association by computational motif search

Genes (51):
ARHGAP32, ARHGAP33, C8orf44-SGK3, HS1BP3, KIF16B, NCF1, NCF4, NISCH, NOXO1, PIK3C2A, PIK3C2B, PIK3C2G, PLD1, PLD2, PXDC1, PXK, RPS6KC1, SH3PXD2A, SH3PXD2B, SNX1, SNX10, SNX11, SNX12, SNX13, SNX14,
SNX15, SNX16, SNX17, SNX18, SNX19, SNX2, SNX20, SNX21, SNX22, SNX24, SNX25, SNX27, SNX29, SNX3, SNX30, SNX31, SNX32, SNX33, SNX4, SNX5, SNX6, SNX7, SNX8, SNX9, ZCCHC14,
ZCCHC2

Gene list: Phox homologous domain
Link: https://www.ebi.ac.uk/interpro/entry/IPR001683
